# methylglyoxal catabolic process

Organism: Aspergillus nidulans FGSC A4
Source: Gene Ontology annotations
Aspect: biological process
Evidence codes: IBA biological aspect of ancestor; IEA electronic annotation

The chemical reactions and pathways resulting in the breakdown of methylglyoxal, CH3-CO-CHO, the aldehyde of pyruvic acid.

Genes annotated directly (2):
- ANIA_06796 (glutathione-independent methylglyoxalase): involved in, IBA
- ANIA_06840 (uncharacterized protein): involved in, IEA

Identifier: GO:0051596
Synonyms: methylglyoxal breakdown; methylglyoxal catabolism; methylglyoxal degradation
Parent terms: is a methylglyoxal metabolic process; is a ketone catabolic process; is a aldehyde catabolic process; is a cellular detoxification of methylglyoxal
